# SAG

Organism: Homo sapiens
Source: miEAA, miRTarBase mature

microRNAs (2):
hsa-miR-148b-3p, hsa-miR-335-5p
